# tRNA-intron endonuclease complex (GO:0000214)

Organism: Mus musculus
Source: miEAA, GO Annotations indirect mature

microRNAs (2):
- mmu-miR-149-5p
- mmu-miR-9-5p
